cell cycle progression in S phase: arrested (methyl methanesulfonate)
Saccharomyces cerevisiae S288C, Saccharomyces Genome Database phenotype annotations

Parent terms: is a cell cycle progression in S phase: arrested

Genes whose perturbation gives this phenotype (1):
- IES4 (Ies4p): activation, classical genetics, cells display increased checkpoint activation in response to MMS PMID:17693258
